SJ000119988
Homo sapiens, DGIdb

Targets (5):
- KDM4A (lysine demethylase 4A): DTC
- ATXN2 (ataxin 2): DTC
- IDH1 (isocitrate dehydrogenase (NADP(+)) 1): DTC
- EHMT2 (euchromatic histone lysine methyltransferase 2): DTC
- GMNN (geminin DNA replication inhibitor): DTC
